Organism: Rattus norvegicus
Source: Gene Ontology annotations
Aspect: biological process
Evidence codes: IDA direct assay; IEA electronic annotation; IMP mutant phenotype; ISO sequence orthology; ISS sequence or structural similarity

Genes annotated directly (7):
- Stard10 (StAR-related lipid transfer domain containing 10): acts upstream of or within, ISO
- Asxl2 (ASXL transcriptional regulator 2): involved in, IEA; ISO
- Jund (JunD proto-oncogene, AP-1 transcription factor subunit): involved in, IMP PMID:30629164
- Lep (leptin): involved in, IDA PMID:20738325
- Bmp2 (bone morphogenetic protein 2): acts upstream of or within, ISO
- Ptgis (prostaglandin I2 synthase): involved in, ISS; ISO
- AABR07054614.1: involved in, IEA

Genes annotated directly: involved in, ISO (6):
Alox15b Cited2 Fabp5 Gps2 Lmo1 Lmo3

GO term: positive regulation of peroxisome proliferator activated receptor signaling pathway
Any process that activates or increases the frequency, rate or extent of the peroxisome proliferator activated receptor signaling pathway.
Identifier: GO:0035360
Synonyms: positive regulation of peroxisome proliferator activated receptor signalling pathway; positive regulation of peroxisome proliferator-activated receptor signaling pathway; positive regulation of PPAR signaling pathway
Parent terms: is a regulation of peroxisome proliferator activated receptor signaling pathway; is a positive regulation of intracellular signal transduction
Regulates: positively regulates peroxisome proliferator activated receptor signaling pathway
